# PMC2885591__F1

Organism: Homo sapiens
Source: Harmonizome dataset PFOCR Pathway Figure Associations 2024
Set type: pathway
Association: protein-pathway associations extracted from figures in published literature
Measurement: association by literature curation

With TOR less is more: a key role for the conserved nutrient sensing TOR pathway in aging (Pathway Figure Optical Character Recognition, )

Genes (9):
- ARNT (aryl hydrocarbon receptor nuclear translocator)
- DEPTOR (DEP domain containing MTOR interacting protein)
- IRS1 (insulin receptor substrate 1)
- IRS2 (insulin receptor substrate 2)
- MLST8 (MTOR associated protein MLST8)
- RHEB (Ras homolog, mTORC1 binding)
- TSC1 (TSC complex subunit 1)
- TSC2 (TSC complex subunit 2)
- VHL (von Hippel-Lindau tumor suppressor)

Study: PMC2885591
Link: https://pfocr.wikipathways.org/figures/PMC2885591__F1.html
